SUDDEN CARDIAC DEATH
Homo sapiens, Enrichr library ClinVar 2025

Set type: genes associated with a disease
Resource: https://www.ncbi.nlm.nih.gov/clinvar/

Genes (9):
PLN, SCN5A, CACNA1C, MYH7, KCNQ1, TRPM4, ANK2, NEBL, DSPP
